G protein-coupled neurotensin receptor activity
Gallus gallus, Gene Ontology annotations

Combining with the tridecapeptide neurotensin to initiate a G-protein mediated change in cell activity. A G-protein is a signal transduction molecule that alternates between an inactive GDP-bound and an active GTP-bound state.

Identifier: GO:0016492
Synonyms: G protein coupled neurotensin receptor activity; G-protein coupled neurotensin receptor activity; neurotensin receptor activity, G protein coupled; neurotensin receptor activity, G-protein coupled
Parent terms: is a neuropeptide receptor activity
Aspect: molecular function
Evidence codes: IBA biological aspect of ancestor; IEA electronic annotation

Genes annotated directly (1):
- NTSR1 (neurotensin receptor 1): enables, IEA; IBA
